Organism: Macaca mulatta
Source: Gene Ontology annotations
Aspect: molecular function
Evidence codes: IEA electronic annotation

Genes annotated directly (1):
- NHERF4 (NHERF family PDZ scaffold protein 4): enables, IEA

GO term: guanylate cyclase inhibitor activity
Binds to and stops, prevents or reduces the activity of guanylate cyclase.
Identifier: GO:0030251
Parent terms: is a cyclase inhibitor activity; is a guanylate cyclase regulator activity
